Phenotype: normal frequency of conjugation with h+ cells
Species: Schizosaccharomyces pombe
Database: PomBase single-locus phenotype annotations
Description: A conjugation phenotype in which a normal proportion of cells in the population undergoes conjugation with wild type h+ cells.
Identifier: FYPO:0003708
Synonyms: normal conjugation with WT h+ cells; normal frequency of conjugation with h plus cells; normal frequency of mating with h+ cells
Parent terms: is a normal conjugation frequency

Genes whose perturbation gives this phenotype (1):
- map4 (agglutination protein Map4): map4delta (deletion, microscopy) PMID:16857197
